# fumarate metabolic process

Organism: Schizosaccharomyces pombe
Source: Gene Ontology annotations
Aspect: biological process
Evidence codes: IBA biological aspect of ancestor; IEA electronic annotation; ISS sequence or structural similarity

The chemical reactions and pathways involving fumarate, the anion of trans-1,2-ethenedicarboxylic acid, the diastereoisomer of maleate. It is a key intermediate in metabolism and is formed in the TCA cycle from succinate and converted into malate.

Genes annotated directly (2):
- fum1 (fumarate hydratase): involved in, IEA; IBA
- osm1 (fumerate reductase): involved in, ISS

Identifier: GO:0006106
Synonyms: fumarate metabolism
Parent terms: is a dicarboxylic acid metabolic process
